Organism: Gallus gallus
Source: Gene Ontology annotations
Aspect: cellular component
Evidence codes: IBA biological aspect of ancestor; IDA direct assay; IEA electronic annotation; ISS sequence or structural similarity

Genes annotated directly (14):
- AKR1A1 (aldo-keto reductase family 1 member A1): located in, IEA; ISS | part of, ISS
- CNTFR (ciliary neurotrophic factor receptor): part of, IEA
- CTSL2 (cathepsin L2): located in, ISS; IEA
- GJA1 (gap junction protein alpha 1): located in, ISS
- KCNQ1 (potassium voltage-gated channel subfamily Q member 1): is active in, IEA
- LRRC15 (leucine rich repeat containing 15): is active in, IEA
- OSMR (oncostatin M receptor): part of, IEA
- PODXL (podocalyxin like): is active in, IBA | located in, IDA PMID:17311105; IEA
- RAB18 (RAB18, member RAS oncogene family): located in, ISS; IEA
- RHCG (Rh family C glycoprotein): is active in, IBA | located in, ISS; IEA
- SCNN1A (sodium channel epithelial 1 alpha subunit): located in, IEA; ISS | is active in, ISS
- SLC12A1 (solute carrier family 12 member 1): is active in, IBA; IEA
- SLC24A4 (solute carrier family 24 member 4): is active in, IEA
- SLC30A6 (solute carrier family 30 member 6): located in, ISS; IEA

Genes annotated directly: located in, IEA; ISS (8):
ANXA1, CDC50A, DSTYK, FZD3, FZD6, MYO1A, RIPOR2, SLC46A1

Genes annotated directly: located in, IEA (146):
A0A8V0YDX3 A0A8V0ZSH6 ABCC1 ABCC4 ABCC5 ABCG2 ABCG8 ADAM17 ADCY8 AMOTL1 AMOTL2 ANO1 ANXA13 AQP1 AQP10 ATP12A ATP1A1 ATP1B1 ATP6V0A4 ATP6V0D2 ATP6V1A ATP8B1 C1QTNF5 CA4 CD36
CDH2 CDHR2 CPO CRB1 CRB2 CUBN CYBRD1 DLG1 DLL1 DPEP1 DPP4 DUOX1 DUOXA1L DUOXA2 ECRG4 EMP2 ENPEP ENPP3 EPCAM ERBB2 ERBB3 EZR F2RL2 FN1 GABRP
HIP1R HYAL2 IGSF5 IL6R ITGB3 JAG1 KCNE1 KCNE2 KCNK7 KCNMA1 LOC421965 LOC428967 LRP2 MLC1 MPDZ MPP5 MSN MYO7A NOTCH1 OTOA P2RX2 PATJ PFKM PKHD1 PLB1
PLD1 PLPP1 PRKCI PRKCZ PTEN PTPRO PTPRQ RAB17 RAPGEF2 RDX SLC11A2 SLC13A2 SLC16A3 SLC16A8 SLC20A2 SLC22A18 SLC22A3 SLC22A4 SLC22A5 SLC22A7 SLC26A1 SLC26A11 SLC26A2 SLC26A4 SLC26A6
SLC26A7 SLC26A9 SLC29A1 SLC29A4 SLC2A2 SLC2A5 SLC2A9 SLC39A10 SLC39A3 SLC39A8 SLC4A10 SLC4A11 SLC4A5 SLC4A8 SLC5A1 SLC5A10 SLC5A11 SLC5A12 SLC5A3 SLC5A6 SLC5A8 SLC6A18 SLC6A19 SLC6A20 SLC6A6
SLC6A9 SLC7A1 SLC7A13 SLC7A5 SLC7A9 SLC9A2 SLC9A3 SLC9A4 SLC9A8 SPTBN2 STK26 STK39 TEK THY1 TMEM174 TNIK TRPV4 UPK3A USH2A VANGL2 ZMYND10

Genes annotated directly: is active in, IBA | located in, IEA (30):
SLC31A1 A0A8V0YTN5 SLC15A2 SLCO2B1 ABCG5 SLC12A3 A0A1D5PJT2 SLC10A2 SLC12A2 SLC9A3R1 ABCB11 SLC2A1 TCIRG1 ABCB1LA SLC34A1 SLC4A7 ABCB1 CFTR AMN AQP5 MARVELD2 MAL SLC4A2 ATP6V1B2 RAPGEF6
SLC19A1 SLC34A2 SLC23A1 GPR143 AQP2

Genes annotated directly: is active in, IBA (28):
A0A8V0Y2Y9, ABCB5, ABCC2, CMTM8, HAX1, KIAA1614, MAL2, MARVELD3L, MIP, NHERF4, PARD3B, PARD6A, PDPN, PDZK1P1, PROM1, PROM1L, PROM2, SHROOM1, SHROOM2, SHROOM3, SLC12A4, SLC12A5, SLC12A7, SLC12A8, SLC12A9,
SLC17A5, SLC2A13, SLC9A3R2

Genes annotated directly: is active in, IEA | located in, IEA (5):
- SCNN1G (sodium channel epithelial 1 gamma subunit)
- ADGRG2 (adhesion G protein-coupled receptor G2)
- SLC1A1 (solute carrier family 1 member 1)
- SCNN1B (sodium channel epithelial 1 beta subunit)
- SLC3A1 (solute carrier family 3 member 1)

Further genes annotated to more specific terms (12):
- GNA12 (G protein subunit alpha 12)
- A0A8V0Y409
- LCT (lactase)
- TMEM27 (transmembrane protein 27)
- SLC28A3 (solute carrier family 28 member 3)
- AQP8 (aquaporin 8)
- SLC7A11 (solute carrier family 7 member 11)
- GNA13 (G protein subunit alpha 13)
- B4GALT1 (beta-1,4-galactosyltransferase 1)
- LIMA1 (LIM domain and actin binding 1)
- MFSD10 (major facilitator superfamily domain containing 10)
- C2CD2L (C2CD2 like)

GO term: apical plasma membrane
The region of the plasma membrane located at the apical end of the cell.
Identifier: GO:0016324
Parent terms: is a plasma membrane region; part of apical part of cell
Child terms with annotated genes: brush border membrane (27); intracellular canaliculus (1); external side of apical plasma membrane (1); cytoplasmic side of apical plasma membrane (1); apical plasma membrane urothelial plaque (1)
